Organism: Homo sapiens
Source: ChEA3 tissue library, brain
Content: genes co-expressed with the factor in samples of this tissue

Co-expressed genes (300):
BMS1P19, RPS13, RPL12, RP3-481A17.1, RPL36, ZNF90, RPL7A, RACK1, RP11-864N7.2, RPL10A, POM121L8P, LSM4, RPS2, AC016739.2, RPS26, IGF2BP1, RPL23A, RPL35, RPLP2, RPS25, CTB-63M22.1, SNRPD3, RPS17, RP11-36C20.1, EEF1B2,
RP11-475C16.1, AC018738.2, RPS19, RPL24, RPL13, NME2, RPL23, RPL27, RPL19, RPL14, TYMS, RANBP1, RPL18, TXNDC17, RPS21, NACA, HNRNPM, RPS15, RPL36AL, RP11-621K7.1, RPSA, RPL17-C18orf32, TKT, CIMIP2A, RPS16,
RPS3, RPL32, RPS18, RP11-691N7.6, RPL22, LRRC75A, RPS10, ELOB, RP11-452G18.2, RPLP0P2, RPL17, NPM1, SNRPC, AC006386.1, AC012005.1, RPL11, RPS8, NACA4P, RPS20, PIGL, LSM6, RPL38, TMA7, ANAPC11, RPL13A,
RPL35A, CTD-2287O16.1, OST4, MCMDC2, RPS6, BTF3, MDK, AC090498.1, FAU, DCTPP1, EIF3CL, IGDCC3, EIF3F, TMEM14C, MRPS24, RP11-234N17.1, HES4, GATC, KHDRBS1, SNRPF, HINT1, RPS28, ALPL, TAF10, RP11-496H15.2,
SNRPB, AC010970.2, UBA52, NDUFAF8, RPL18A, RPL6, ATP5F1AP2, SNRPD1, HNRNPAB, MTND2P4, PCBP2, GCSH, RPS24, RPS23, NAP1L1, RPLP0, H3-3A, RP11-290O12.1, OR1M4P, HNRNPA1, RAN, RP11-541G7.4, RP4-663N10.3, IGLVVI-22-1, RFPL4AP5,
RP11-133L14.2, RP4-630C24.1, RP1-139G21.4, GU182351.11, AC114755.2, RP5-1125M8.3, RP1-197O17.3, RBMY2UP, GU182352.4, NPAP1P7, RP11-421N10.1, RP11-20E23.1, RP11-710N8.3, IGKV3D-34, OR10P1, RP11-432M8.20, LL22NC03-84E4.13, RP5-964H19.4, UBE2V1P4, MGAT2P1, IGKV2D-19, ELOCP13, CYP2C59P, RP11-397K18.1, RPL37P21,
AC138472.4, RP11-196I18.2, AL591704.9, IGLC4, CHEK2P5, USP9YP15, RP5-891H21.1, RP11-313I2.6, RP11-375D13.1, RP11-138A23.1, NUCLEOLIN, IGHVIII-25-1, OR7G15P, AC007274.5, RP13-324D24.1, CHEK2P3, CTD-2206N4.1, RP11-790I12.4, RP11-485B17.3, RP13-34L8.8, MTCYBP8, AC009480.4, CT476828.1, CT476828.10, CT476828.12,
CT476828.13, CT476828.14, CT476828.16, CT476828.17, CT476828.18, CT476828.19, CT476828.2, CT476828.23, CT476828.24, CT476828.25, CT476828.3, CT476828.4, CT476828.6, CT476828.9, RP11-467N20.11, RP1-90J4.2, DUX4L1, DUX4L2, DUX4L3, DUX4L5, DUX4L6, RP11-539E17.3, IGKV2-4, RP11-1396O13.14, RP5-1004I9.2,
IGHV1-68, RP11-776A13.4, RP11-42I10.3, CDY2B, SNRPGP7, MRPS17P3, RP11-163I18.2, RP11-429G17.2, RP11-1O2.2, IGHVII-67-1, IGHVIII-76-1, AC005794.1, TSPY25P, CH17-60O17.6, CTD-2526L21.2, IGKV3-31, RP11-417P24.1, IGHV3-50, RP11-232A1.2, RP11-557C9.3, KRTAP9-10P, RP11-275O4.4, RP11-147B8.3, MTND4P18, HPRT1P3,
MTND1P1, RP11-552J9.13, OR5BM1P, RP11-317O24.3, SPRR2C, RP11-373F14.1, CH17-184J24.3, CH17-184J24.4, CH17-220P3.1, CH17-220P3.2, CH17-220P3.3, TSPY16P, RPL36P1, AC007322.5, RP11-1437A8.2, KRT18P53, RP5-1021I20.7, RP11-586K12.7, TSPY21P, RP11-395E19.5, IGHVIII-26-1, AC078974.2, ELOCP35, IGLV3-30, RP11-100N3.2,
IGHD2OR15-2A, IGHD2OR15-2B, IGLJ4, IGHJ1P, AC005042.1, AC006499.9, AC008622.1, AC010518.2, AC011380.1, AC012363.1, AC016734.1, AC022210.1, AC026449.1, AC055866.1, AC063956.1, AC063956.2, AC069499.1, AC073130.2, AC098784.1, AC104581.1, AC105009.1, AL135842.1, AL138751.1, AL158839.1, AL162426.1,
AL356135.1, AP001888.1, CH17-184J24.5, CR759815.1, CR847794.1, CT476828.15, CT476828.7, CT476828.8, GU182339.12, GU182339.6, GU182343.5, GU182347.12, GU182352.6, GU182354.3, GU182354.5, GU182358.3, IGHD1-1, IGHD1-14, IGHD1-20, IGHD1-26, IGHD1-7, IGHD1OR15-1A, IGHD1OR15-1B, IGHD2-15, IGHD2-2

Transcription factor: HOMEZ (homeobox and leucine zipper encoding)
